# toll-like receptor 9 signaling pathway

Organism: Bos taurus
Source: Gene Ontology annotations
Aspect: biological process
Evidence codes: IBA biological aspect of ancestor; IDA direct assay; IEA electronic annotation; IMP mutant phenotype

The series of molecular signals initiated by a ligand binding to the endolysosomal toll-like receptor 9.

Genes annotated directly (2):
- HMGB1 (high mobility group box 1): involved in, IDA PMID:17417641; IMP PMID:20014975
- UNC93B1 (unc-93 homolog B1, TLR signaling regulator): involved in, IBA; IEA

Genes annotated directly: involved in, IEA (7):
IRAK1 IRAK4 IRF5 NR1H4 TLR9 TNIP2 TRAF6

Identifier: GO:0034162
Synonyms: TLR9 signaling pathway; toll-like receptor 9 signalling pathway
Parent terms: is a endolysosomal toll-like receptor signaling pathway
